Transcription factor: SETDB2 (SET domain bifurcated histone lysine methyltransferase 2)
Species: Homo sapiens
Database: ChEA3 tissue library, adipose
Content: genes co-expressed with the factor in samples of this tissue

Co-expressed genes (300):
HECTD2, ZCCHC8, CCDC152, EEIG2, ZNF792, MICU3, RASSF9, NOL8, SFMBT2, ASTE1, UBR2, SPATA6, BMPR1A, ZNF44, USP16, PTGDR, RAB11FIP1P1, HFM1, ZNF561, CRNKL1, ZNF566, TPM3P9, RGPD8, SENP7, RP11-402K9.1,
TNRC18P1, CH507-9B2.9, A2ML1, DGKH, ZNF253, ZCCHC9, EFHC2, TESPA1, PPDPFL, GOLPH3L, CHST15, RP11-176H8.3, ZNF419, CTC-338M12.13, RLIMP2, RABGAP1L, RP1-159M24.1, RPL14P3, RPL37P23, EEF1AKMT3, RP11-244J10.1, RP11-386M24.4, MACROD2, SHISA7, NEURL1,
RCOR3, ZFP2, DPY19L1P2, TBC1D5, AC006014.8, CEACAM3, ZFP30, RP11-475C16.1, THEM4, HEY2, U2SURP, CCDC14, CHST6, TIPIN, KDM3A, RYR3, CBL, LRRC37A16P, TMEM17, SFXN2, DPF1, CHRNA7, ABC13-48559800H2.1, CRACR2A, RP11-73B2.6,
DUOX1, KLHL4, RP13-104F24.3, MCOLN3, GCOM1, VPS36, PIPSL, MCM8, FTH1P20, MTMR3, CYP4F11, TRIM14, CARD16, GCA, FKBP15, TBC1D10C, BKGD, ZNF385D, UEVLD, CFHR1, HSP90AB3P, KMT5B, INTS10, NRBF2P3, FBXW2,
LINC02210, HERC2P4, EPM2A, ANKMY2, ZNF280D, VAMP4, ZNF318, BATF2, CRBN, TRIML2, ADCY10P1, RLF, RP11-452N17.1, FRMD3, AC093616.4, TAB3, PAAF1, ANGEL1, RNF144B, TTC39A, ZNF844, DMC1, ZNF766, GS1-114I9.3, WDR20,
ANAPC10, RAB22A, ZNF71, ZMYM6, TMTC4, GABPB1, EEA1, FGD4, PRP4K, NME7, DNAJC18, NEDD8-MDP1, SGK3, SMAD5, TRIM52, CEP89, USP48, POLR2J4, POLR1F, TMEM186, CREB5, RAB11FIP4, FCHO2, KCTD3, SMC6,
RPS23P8, TMCC3, N4BP2L2, GABPA, ATXN7L2, THADA, ARNT, FAM149A, MTSS1, LGALSL, TBXAS1, ZC3H11A, MARCHF1, EEF1A1P6, CERS5, GALC, ALPK1, RABEPK, ANGEL2, ZDHHC21, PELI2, DNM1, NPM1P14, MTMR6, CEP57,
ZNF217, EMILIN2, MBP, WWP1, ZNF345, TRMT6, CEP162, ANKRD12, MYSM1, TENT2, GOLGA8N, HERC2P9, IPO11, SREK1, ATG2B, SENP6, ZNF33A, TIFA, ARHGAP21, ZNF430, NKTR, IQGAP1, CCDC186, PRKAA1, NCOA2,
HSD17B11, ZNF292, HAVCR2, RUBCN, CREBRF, GFRA1, ZBTB44, DCAF12, LL22NC03-80A10.6, PIKFYVE, ESYT2, DDX18, TNKS, ELK4, ZNF84, PJA2, SIRT5, NR1D2, C1orf21, KLHL36, SLK, RASA2, TASOR, HCST, PTBP3,
ZNF441, CPNE8, SLC25A36, NR2C2, CEP135, MAN1A1, PPP4R3A, ZNF224, SIX3, TMEM65, CMC1, MARCHF8, ZNF621, IFNAR1, ZNF382, DDX17, ZNF471, RELCH, MAP3K2, TTC3, FDX1, XRN1, APPL1, ZNF655, HECA,
PCMTD1, KANSL1L, NSD3, LA16C-306E5.2, ZNF736, NAA35, BNIP2, FNIP1, CELF2, SPIRE1, ANKEF1, RNF115, OGA, DENND1B, TENM1, MIS18BP1, TUBB2BP1, DNAJC13, CCDC39, DENND4C, KDM7A, SCAF11, DICER1, PPP4R1L, MON2,
USP47, DMTF1, RBM26, PUS10, SMC5, BTBD8, TIMM8A, C9orf72, KLHL24, VPS13C, FSD1L, CXorf38, AGTPBP1, ZNF207, CEP120, SMAD4, CCNT2, KRIT1, ATG14, SYNJ2BP, RHBDD1, ZKSCAN8, ITSN2, TRMT10B, THUMPD1
